L-glutamate N-acetyltransferase activity, acting on acetyl-CoA as donor
Candida albicans SC5314, Gene Ontology annotations

Catalysis of the reaction: L-glutamate + acetyl-CoA = N-acetyl-L-glutamate + CoA + H+.

Identifier: GO:0004042
Synonyms: acetyl-CoA:L-glutamate N-acetyltransferase activity
Parent terms: is a L-amino-acid N-acetyltransferase activity
Aspect: molecular function
Evidence codes: IBA biological aspect of ancestor

Genes annotated directly (2):
- ARG2 (acetyl-CoA:L-glutamate N-acetyltransferase): enables, IBA
- ECM42 (glutamate N-acetyltransferase): enables, IBA
